Organism: Mus musculus
Source: TFLink, small- and large-scale evidence (part 3 of 3)

Targets, continued:
Pus1 Pus10 Pus3 Pus7 Pus7l Pusl1 Pvr Pwp1 Pwp2 Pwwp2a Pwwp2b Pwwp3a Pxdc1 Pxdn Pxk Pxmp2 Pxmp4 Pxn Pxt1 Pxylp1 Pycard Pycr1 Pycr2 Pycr3 Pygb
Pygl Pygo2 Pym1 Pyroxd1 Pyroxd2 Qars1 Qdpr Qki Qng1 Qpctl Qrfp Qrfprl Qrich1 Qrsl1 Qser1 Qsox1 Qsox2 Qtgal Qtman Qtrt1 Qtrt2 R3hcc1 R3hcc1l R3hdm1 R3hdm2
R3hdm4 Rab10 Rab11a Rab11b Rab11fip1 Rab11fip2 Rab11fip3 Rab11fip5 Rab12 Rab13 Rab14 Rab15 Rab17 Rab18 Rab1a Rab1b Rab21 Rab22a Rab23 Rab24 Rab25 Rab26 Rab27a Rab27b Rab28
Rab29 Rab2a Rab2b Rab30 Rab31 Rab32 Rab33b Rab34 Rab35 Rab36 Rab37 Rab38 Rab39a Rab3a Rab3b Rab3c Rab3d Rab3gap1 Rab3gap2 Rab3il1 Rab3ip Rab40b Rab40c Rab43 Rab4a
Rab4b Rab5a Rab5b Rab5c Rab5if Rab6a Rab7 Rab7b Rab8a Rab8b Rab9 Rabac1 Rabep1 Rabep2 Rabepk Rabgap1 Rabgap1l Rabgef1 Rabggta Rabggtb Rabif Rabl2 Rabl3 Rabl6 Rac1
Rac2 Rac3 Racgap1 Rack1 Rad1 Rad17 Rad18 Rad21 Rad23a Rad23b Rad50 Rad51 Rad51ap1 Rad51b Rad51c Rad51d Rad52 Rad54b Rad54l Rad54l2 Rad9a Rad9b Radil Rae1 Raet1e
Raf1 Rai1 Rai14 Rai2 Rala Ralb Ralbp1 Ralgapa1 Ralgapa2 Ralgapb Ralgds Ralgps1 Ralgps2 Raly Ramac Ramacl Ramp1 Ramp2 Ramp3 Ran Ranbp1 Ranbp10 Ranbp17 Ranbp2 Ranbp3
Ranbp6 Ranbp9 Rangap1 Rangrf Rap1b Rap1gap Rap1gds1 Rap2a Rap2b Rap2c Rapgef1 Rapgef2 Rapgef3 Rapgef4 Rapgef6 Rapgefl1 Raph1 Rapsn Rara Rarg Rars1 Rars2 Rasa1 Rasa2 Rasa3
Rasa4 Rasal1 Rasal2 Rasal3 Rasd1 Rasd2 Rasgrf2 Rasgrp2 Rasgrp3 Rasgrp4 Rasl10a Rasl11a Rasl11b Rasl12 Rasl2-9 Rassf1 Rassf2 Rassf3 Rassf4 Rassf5 Rassf6 Rassf7 Raver1 Rb1 Rb1cc1
Rbak Rbbp4 Rbbp5 Rbbp6 Rbbp7 Rbbp8 Rbbp8nl Rbbp9 Rbck1 Rbfa Rbfox2 Rbis Rbks Rbl1 Rbl2 Rbm10 Rbm12 Rbm12b1 Rbm12b2 Rbm14 Rbm15 Rbm15b Rbm17 Rbm18 Rbm19
Rbm22 Rbm24 Rbm25 Rbm26 Rbm27 Rbm28 Rbm3 Rbm33 Rbm34 Rbm38 Rbm39 Rbm4 Rbm41 Rbm42 Rbm43 Rbm44 Rbm45 Rbm47 Rbm48 Rbm4b Rbm5 Rbm6 Rbm7 Rbm8a Rbms1
Rbms2 Rbms3 Rbmx Rbmx2 Rbmxl1 Rbmxl2 Rbp2 Rbp4 Rbpj Rbpjl Rbpms Rbpms2 Rbsn Rbx1 Rc3h1 Rc3h2 Rcan1 Rcan2 Rcan3 Rcbtb1 Rcbtb2 Rcc1 Rcc1l Rcc2 Rccd1
Rce1 Rchy1 Rcl1 Rcn1 Rcn2 Rcn3 Rcor1 Rcor2 Rcor3 Rcsd1 Rdh10 Rdh11 Rdh12 Rdh13 Rdh14 Rdh5 Rdm1 Rdx Rec114 Rec8 Reck Recql Recql4 Recql5 Reep2
Reep3 Reep4 Reep5 Reep6 Rela Relb Relch Rell1 Rell2 Reln Relt Renbp Repin1 Reps1 Rer1 Rere Rerg Resf1 Rest Ret Retreg1 Retreg2 Retreg3 Retsat Rev1
Rev3l Rex1bd Rexo1 Rexo2 Rexo4 Rexo5 Rfc1 Rfc2 Rfc3 Rfc4 Rfc5 Rfesd Rffl Rfk Rflna Rflnb Rfng Rft1 Rftn1 Rfwd3 Rfx1 Rfx2 Rfx3 Rfx5 Rfx6
Rfx7 Rfxank Rfxap Rgcc Rgl1 Rgl2 Rgmb Rgp1 Rgs1 Rgs10 Rgs12 Rgs14 Rgs16 Rgs17 Rgs18 Rgs19 Rgs2 Rgs20 Rgs22 Rgs3 Rgs5 Rgs8 Rgs9 Rgs9bp Rhbdd1
Rhbdd2 Rhbdd3 Rhbdf1 Rhbdf2 Rhbdl2 Rheb Rhebl1 Rhno1 Rhoa Rhob Rhobtb1 Rhobtb2 Rhobtb3 Rhoc Rhod Rhof Rhog Rhoh Rhoj Rhoq Rhot1 Rhot2 Rhov Rhpn1 Rhpn2
Ribc1 Ric1 Ric8a Ric8b Rictor Rida Rif1 Rigi Rilp Rilpl1 Rilpl2 Rims2 Rin1 Rin2 Rin3 Ring1 Rinl Rint1 Riok2 Riok3 Riox1 Riox2 Ripk1 Ripk2 Ripk3
Ripk4 Ripor1 Ripor2 Ripor3 Rit1 Rita1 Rlf Rlim Rmc1 Rmdn1 Rmdn3 Rmi1 Rmi2 Rmnd1 Rmnd5a Rmnd5b Rmp64 Rnase12 Rnase4 Rnase6 Rnaseh1 Rnaseh2a Rnaseh2b Rnaseh2c Rnasek
Rnasel Rnaset2a Rnaset2b Rnd1 Rnd2 Rnd3 Rnf10 Rnf103 Rnf11 Rnf111 Rnf113a1 Rnf113a2 Rnf114 Rnf115 Rnf121 Rnf122 Rnf123 Rnf125 Rnf126 Rnf128 Rnf13 Rnf130 Rnf135 Rnf138 Rnf139
Rnf14 Rnf141 Rnf144a Rnf144b Rnf145 Rnf146 Rnf149 Rnf157 Rnf166 Rnf167 Rnf168 Rnf169 Rnf170 Rnf181 Rnf185 Rnf187 Rnf19a Rnf19b Rnf2 Rnf20 Rnf207 Rnf213 Rnf214 Rnf215 Rnf216
Rnf217 Rnf220 Rnf227 Rnf24 Rnf25 Rnf26 Rnf31 Rnf34 Rnf38 Rnf4 Rnf40 Rnf41 Rnf43 Rnf44 Rnf5 Rnf6 Rnf7 Rnf7l Rnf8 Rnft1 Rnft2 Rngtt Rnh1 Rnmt Rnpc3
Rnpep Rnpepl1 Rnps1 Ro60 Robo1 Robo3 Robo4 Rock1 Rock2 Rogdi Rom1 Romo1 Ropn1 Ropn1l Rora Rp1l1 Rp2 Rp9 Rpa1 Rpa3 Rpain Rpap1 Rpap2 Rpap3 Rpe
Rpf1 Rpf2 Rpgr Rpgrip1 Rpgrip1l Rpia Rpl10 Rpl10a Rpl10l Rpl11 Rpl12 Rpl13 Rpl13a Rpl14 Rpl15 Rpl17 Rpl18 Rpl18a Rpl19 Rpl21 Rpl22 Rpl22l1 Rpl23 Rpl23a Rpl24
Rpl26 Rpl27 Rpl27a Rpl28 Rpl29 Rpl3 Rpl30 Rpl31 Rpl32 Rpl34 Rpl35 Rpl35a Rpl36 Rpl36a Rpl37 Rpl37a Rpl38 Rpl39 Rpl4 Rpl41 Rpl5 Rpl6 Rpl7 Rpl7a Rpl7l1
Rpl8 Rpl9 Rplp0 Rplp1 Rplp2 Rpn1 Rpn2 Rpp14 Rpp21 Rpp25l Rpp30 Rpp38 Rpp40 Rprd1a Rprd1b Rprd2 Rprm Rps10 Rps11 Rps12 Rps13 Rps14 Rps15 Rps15a Rps16
Rps17 Rps18 Rps19 Rps19bp1 Rps2 Rps20 Rps21 Rps23 Rps24 Rps25 Rps26 Rps27 Rps27a Rps27l Rps28 Rps29 Rps3 Rps3a1 Rps4x Rps5 Rps6 Rps6ka1 Rps6ka2 Rps6ka3 Rps6ka4
Rps6ka5 Rps6kb1 Rps6kb2 Rps6kc1 Rps6kl1 Rps7 Rps8 Rps9 Rpsa Rptor Rpusd1 Rpusd2 Rpusd3 Rpusd4 Rrad Rraga Rragb Rragc Rras Rras2 Rrbp1 Rreb1 Rrm1 Rrm2 Rrm2b
Rrn3 Rrp1 Rrp12 Rrp15 Rrp1b Rrp36 Rrp7a Rrp8 Rrp9 Rrs1 Rsad1 Rsad2 Rsbn1 Rsbn1l Rsf1 Rsl1 Rsl1d1 Rsl24d1 Rsph1 Rsph3a Rsph3b Rsph9 Rspry1 Rsrc1 Rsrc2
Rsrp1 Rsu1 Rtca Rtcb Rtel1 Rtf1 Rtf2 Rtkn Rtkn2 Rtl5 Rtl8b Rtn2 Rtn3 Rtn4 Rtn4ip1 Rtp4 Rtraf Rttn Rubcn Rubcnl Rufy1 Rufy2 Rufy3 Rufy4 Rundc1
Rundc3a Runx1 Runx2 Runx3 Rusc1 Rusc2 Rusf1 Ruvbl1 Ruvbl2 Rwdd1 Rwdd2a Rwdd2b Rwdd3 Rwdd4a Rxra Rxrb Rxylt1 Ryr1 S100a1 S100a10 S100a11 S100a16 S100a3 S100a4 S100a6
S100pbp S1pr1 S1pr2 Saal1 Sack1a Sack1b Sack1d Sack1f Sack1g Sack1h Sacm1l Sacs Sae1 Safb Safb2 Sall2 Samd1 Samd10 Samd13 Samd14 Samd15 Samd3 Samd4 Samd8 Samd9l
Samhd1 Samm50 Samsn1 Samtor Sanbr Sap25 Sap30 Sap30bp Sap30l Sapcd1 Sapcd2 Sar1a Sar1b Saraf Sardh Sarm1 Sarnp Sars1 Sars2 Sart1 Sart3 Sash1 Sash3 Sass6 Sat1
Satb1 Satb2 Sav1 Saxo2 Saxo6 Saysd1 Sbds Sbf1 Sbf2 Sbk1 Sbk2 Sbno1 Sbno2 Sbpl Sbsn Sc5d Scaf1 Scaf11 Scaf4 Scaf8 Scai Scamp2 Scamp3 Scamp4 Scamp5
Scand1 Scap Scarb1 Scarb2 Sccpdh Scd1 Scd2 Scd4 Scel Scfd1 Scfd2 Scg2 Scg3 Scg5 Scgb1c1 Schip1 Scimp Sclt1 Scly Scmh1 Scml4 Scn1b Scn2b Scn3b Scn4b
Scn5a Scn8a Scnm1 Scnn1g Sco1 Sco2 Scoc Scp2 Scpep1 Scrib Scrn2 Scrn3 Scrt2 Scube1 Scx Scyl1 Scyl2 Scyl3 Sdad1 Sdc1 Sdc4 Sdcbp Sdccag8 Sde2 Sdf2
Sdf2l1 Sdf4 Sdha Sdhaf2 Sdhaf3 Sdhaf4 Sdhb Sdhc Sdhd Sdk1 Sdk2 Sdr39u1 Sdr42e1 Sec11a Sec11c Sec13 Sec14l1 Sec14l2 Sec14l3 Sec14l5 Sec16a Sec16b Sec22a Sec22b Sec22c
Sec23a Sec23b Sec23ip Sec24a Sec24c Sec24d Sec31a Sec61a1 Sec61a2 Sec61b Sec61g Sec62 Secisbp2 Secisbp2l Seh1l Sel1l Selenbp1 Selenof Selenoh Selenoi Selenok Selenom Selenoo Selenop Selenos
Selenot Selenow Sell Selp Selplg Sem1 Sema3b Sema3c Sema3e Sema3f Sema4a Sema4b Sema4c Sema4d Sema5b Sema6a Sema6b Sema6c Sema6d Senp1 Senp2 Senp3 Senp5 Senp6 Senp7
Senp8 Sephs1 Sephs2 Sepsecs Septin1 Septin10 Septin11 Septin14 Septin2 Septin3 Septin6 Septin7 Septin8 Septin9 Serac1 Serbp1 Serf1 Serf2 Sergef Serhl Serinc1 Serinc3 Serinc4 Serinc5 Serp1
Serpina3f Serpina3g Serpina3i Serpinb12 Serpinb5 Serpinb6a Serpinb6c Serpinb8 Serpinb9 Serpine1 Serpine2 Serpinf1 Serpini1 Sertad1 Sertad2 Sertad3 Sertm1 Sesn1 Sesn2 Sesn3 Sestd1 Set Setbp1 Setd1a Setd1b
Setd2 Setd3 Setd5 Setd6 Setd7 Setdb2 Setmar Setx Sez6 Sf1 Sf3a1 Sf3a2 Sf3a3 Sf3b1 Sf3b2 Sf3b3 Sf3b4 Sf3b6 Sfi1 Sfmbt1 Sfn Sfpq Sfr1 Sfrp2 Sfswap
Sft2d1 Sft2d2 Sfxn1 Sfxn2 Sfxn3 Sfxn4 Sfxn5 Sgcb Sgcd Sgce Sgf29 Sgk1 Sgk3 Sgms1 Sgms2 Sgo1 Sgo2 Sgpl1 Sgpp1 Sgsh Sgsm1 Sgsm2 Sgsm3 Sgta Sgtb
Sh2b1 Sh2b2 Sh2b3 Sh2d1a Sh2d2a Sh2d3c Sh2d6 Sh3bgrl Sh3bgrl2 Sh3bgrl3 Sh3bp1 Sh3bp2 Sh3bp4 Sh3bp5 Sh3bp5l Sh3d19 Sh3gl1 Sh3glb1 Sh3kbp1 Sh3pxd2a Sh3rf1 Sh3rf2 Sh3rf3 Sh3tc1 Sh3yl1
Shank1 Shank3 Sharpin Shb Shc1 Shcbp1 Shcbp1l She Shf Shisa4 Shisa5 Shisa7 Shkbp1 Shld1 Shld2 Shmt1 Shmt2 Shoc2 Shox2 Shpk Shprh Shq1 Shroom1 Shroom2 Shroom3
Shroom4 Siae Siah1a Siah1b Siah2 Sidt1 Sidt2 Siglec1 Siglecg Siglech Sigmar1 Sik1 Sik2 Sik3 Sike1 Sil1 Sim1 Simc1 Sin3a Sin3b Sinhcaf Sipa1 Sipa1l1 Sipa1l3 Sir2l1
Siral2 Sirpa Sirt1 Sirt2 Sirt3 Sirt4 Sirt6 Sirt7 Siva1 Six1 Six3 Six5 Ska1 Ska2 Ska3 Skap2 Ski Skic2 Skic3 Skic8 Skida1 Skil Skor1 Skp1 Skp2
Sla Sla2 Slain1 Slain2 Slamf1 Slamf6 Slamf7 Slamf8 Slamf9 Slbp Slc10a3 Slc10a7 Slc11a1 Slc11a2 Slc12a2 Slc12a4 Slc12a6 Slc12a7 Slc12a8 Slc12a9 Slc13a4 Slc14a1 Slc15a1 Slc15a3 Slc15a4
Slc16a1 Slc16a10 Slc16a11 Slc16a13 Slc16a14 Slc16a3 Slc16a5 Slc16a6 Slc16a8 Slc17a5 Slc17a8 Slc17a9 Slc18a3 Slc19a1 Slc19a2 Slc19a3 Slc1a1 Slc1a2 Slc1a4 Slc1a5 Slc1a7 Slc20a1 Slc22a12 Slc22a14 Slc22a15
Slc22a17 Slc22a23 Slc22a4 Slc22a5 Slc23a2 Slc23a4 Slc24a3 Slc25a1 Slc25a10 Slc25a11 Slc25a12 Slc25a13 Slc25a14 Slc25a15 Slc25a16 Slc25a17 Slc25a19 Slc25a20 Slc25a22 Slc25a23 Slc25a24 Slc25a25 Slc25a26 Slc25a27 Slc25a28
Slc25a29 Slc25a3 Slc25a30 Slc25a32 Slc25a33 Slc25a35 Slc25a36 Slc25a38 Slc25a39 Slc25a4 Slc25a40 Slc25a42 Slc25a43 Slc25a44 Slc25a45 Slc25a46 Slc25a48 Slc25a5 Slc25a51 Slc25a53 Slc26a11 Slc26a2 Slc26a5 Slc26a6 Slc27a3
Slc27a4 Slc28a2 Slc29a1 Slc29a2 Slc29a3 Slc2a1 Slc2a13 Slc2a3 Slc2a4 Slc2a5 Slc2a6 Slc2a8 Slc2a9 Slc30a1 Slc30a10 Slc30a2 Slc30a3 Slc30a5 Slc30a6 Slc30a7 Slc30a9 Slc31a1 Slc31a2 Slc33a1 Slc33a2
Slc35a1 Slc35a2 Slc35a3 Slc35a4 Slc35a5 Slc35b1 Slc35b2 Slc35b3 Slc35b4 Slc35c1 Slc35d1 Slc35d2 Slc35e1 Slc35e2 Slc35e3 Slc35e4 Slc35f1 Slc35f2 Slc35f5 Slc35f6 Slc35h1 Slc36a1 Slc36a4 Slc37a1 Slc37a2
Slc37a3 Slc37a4 Slc38a1 Slc38a10 Slc38a12 Slc38a2 Slc38a3 Slc38a6 Slc38a7 Slc38a9 Slc39a1 Slc39a10 Slc39a11 Slc39a13 Slc39a14 Slc39a3 Slc39a4 Slc39a6 Slc39a7 Slc39a8 Slc39a9 Slc3a2 Slc40a1 Slc41a1 Slc41a2
Slc43a1 Slc43a2 Slc43a3 Slc44a1 Slc44a3 Slc45a4 Slc46a1 Slc46a3 Slc48a1 Slc49a3 Slc49a4 Slc4a11 Slc4a1ap Slc4a2 Slc4a3 Slc4a7 Slc4a8 Slc50a1 Slc52a2 Slc52a3 Slc5a11 Slc5a3 Slc5a5 Slc5a6 Slc5a9
Slc60a2a Slc60a2b Slc61a1 Slc66a1 Slc66a2 Slc66a3 Slc67a1 Slc67a2 Slc68a1 Slc68a2 Slc6a13 Slc6a15 Slc6a16 Slc6a19 Slc6a21 Slc6a6 Slc6a8 Slc6a9 Slc71a2 Slc72a1 Slc75a1 Slc7a1 Slc7a10 Slc7a11 Slc7a14
Slc7a15 Slc7a5 Slc7a6 Slc7a6os Slc7a7 Slc8b1 Slc9a1 Slc9a5 Slc9a6 Slc9a7 Slc9a8 Slc9a9 Slc9d1 Slco2b1 Slco3a1 Slco4a1 Slco5a1 Slf1 Slf2 Slfn2 Slfn3 Slfn8 Slirp Slit2 Slitrk5
Slk Slmap Slpi Sltm Slu7 Slx1b Slx4 Slx4ip Slx9 Smad1 Smad2 Smad3 Smad4 Smad5 Smad6 Smad7 Smagp Smap1 Smap2 Smarca4 Smarca5 Smarcad1 Smarcal1 Smarcb1 Smarcc1
Smarcc2 Smarcd1 Smarcd2 Smarcd3 Smarce1 Smc1a Smc2 Smc3 Smc4 Smc5 Smc6 Smchd1 Smco4 Smcp Smcr8 Smdt1 Smg1 Smg5 Smg6 Smg7 Smg8 Smg9 Smim1 Smim10l1 Smim11
Smim12 Smim13 Smim14 Smim19 Smim20 Smim24 Smim26 Smim29 Smim3 Smim30 Smim33 Smim41 Smim45 Smim7 Smim8 Smn1 Smndc1 Smo Smox Smpd1 Smpd2 Smpd3 Smpd4 Smpd5 Smpdl3b
Sms Smtn Smtnl2 Smu1 Smurf1 Smurf2 Smyd2 Smyd3 Smyd4 Smyd5 Snai1 Snai2 Snai3 Snap23 Snap29 Snap47 Snap91 Snapc1 Snapc2 Snapc3 Snapc4 Snapc5 Snapin Snca Snd1
Sned1 Snf8 Snhg16 Snip1 Snn Snrk Snrnp200 Snrnp25 Snrnp27 Snrnp35 Snrnp40 Snrnp48 Snrnp70 Snrpa Snrpa1 Snrpb Snrpb2 Snrpc Snrpd1 Snrpd2 Snrpd3 Snrpe Snrpf Snrpg Snta1
Sntb1 Sntb2 Snu13 Snupn Snw1 Snx1 Snx10 Snx11 Snx12 Snx13 Snx14 Snx15 Snx16 Snx17 Snx18 Snx19 Snx2 Snx20 Snx21 Snx22 Snx24 Snx25 Snx27 Snx29 Snx3
Snx30 Snx32 Snx33 Snx4 Snx5 Snx6 Snx8 Snx9 Soat1 Soat2 Socs1 Socs2 Socs3 Socs4 Socs5 Socs6 Socs7 Sod1 Sod2 Son Sorbs1 Sorbs2 Sorcs2 Sord Sorl1
Sort1 Sos1 Sos2 Sowahb Sowahc Sox12 Sox4 Sox8 Sp1 Sp100 Sp110 Sp140 Sp140l2 Sp2 Sp3 Sp4 Sp6 Spa17 Spaca6 Spaca9 Spag1 Spag17 Spag4 Spag5 Spag7
Spag9 Spart Spast Spata1 Spata13 Spata17 Spata2 Spata20 Spata24 Spata2l Spata3 Spata31d1b Spata31e2 Spata32 Spata33 Spata6 Spata6l Spata7 Spatc1 Spats2 Spats2l Spc24 Spc25 Spcs1 Spcs2
Spcs3 Spdl1 Spdya Spdye4b Spdye4c Specc1 Specc1l Spef1 Spef1l Spef2 Speg Spg11 Spg21 Spg7 Sphk1 Sphk2 Spi1 Spib Spice1 Spidr Spindoc Spink10 Spink2 Spint1 Spint2
Spmap2l Spmip7 Spmip8 Spn Spns1 Spns2 Spns3 Spo11 Spon2 Spop Spopl Spout1 Spp1 Sppl2a Sppl2b Sppl3 Spr Spred1 Spred2 Spred3 Spring1 Sprtn Spry1 Spry2 Spry4
Spryd3 Spryd4 Spryd7 Spsb1 Spsb2 Spsb3 Spsb4 Sptan1 Sptb Sptbn1 Sptbn4 Sptlc1 Sptlc2 Sptssa Sptssb Spty2d1 Sqle Sqor Sqstm1 Sra1 Src Srcap Srcin1 Srd5a1 Srd5a3
Srebf1 Srebf2 Srek1ip1 Srf Srfbp1 Srgap1 Srgap2 Srgap3 Srgn Sri Srl Srm Srms Srp14 Srp19 Srp68 Srp72 Srp9 Srpk1 Srpk2 Srpk3 Srpra Srprb Srr Srrd
Srrm1 Srrm2 Srrm3 Srrt Srsf1 Srsf10 Srsf11 Srsf12 Srsf2 Srsf3 Srsf4 Srsf5 Srsf6 Srsf7 Srsf9 Srxn1 Ss18 Ss18l1 Ss18l2 Ssb Ssbp1 Ssbp2 Ssbp3 Ssbp4 Ssc4d
Ssc5d Ssh1 Ssh2 Ssh3 Ssmem1 Ssna1 Sspn Ssr1 Ssr2 Ssr3 Ssr4 Ssrp1 Sstr2 Ssu72 Ssx2ip St13 St14 St18 St3gal2 St3gal3 St3gal4 St3gal5 St3gal6 St6gal1 St6galnac2
St6galnac3 St6galnac4 St6galnac6 St7 St7l St8sia4 St8sia6 Stab1 Stab2 Stac2 Stag1 Stag2 Stag3 Stam Stam2 Stambp Stambpl1 Stap1 Stard10 Stard13 Stard3 Stard3nl Stard4 Stard5 Stard6
Stard7 Stard8 Stard9 Stat3 Stat5a Stat5b Stat6 Stau1 Stau2 Stc2 Steap1 Steap2 Steap3 Stil Stim1 Stim2 Stimate Sting1 Stip1 Stk10 Stk11 Stk11ip Stk16 Stk17b Stk24
Stk25 Stk26 Stk3 Stk32c Stk35 Stk36 Stk38 Stk38l Stk39 Stk4 Stk40 Stkld1 Stmn1 Stn1 Stom Stoml1 Stoml2 Ston1 Ston2 Stox2 Stpg1 Stpg2 Stra6l Strada Stradb
Strap Strbp Strip1 Strip2 Strn3 Strn4 Stt3a Stt3b Stub1 Stum Stx11 Stx12 Stx16 Stx17 Stx18 Stx1a Stx2 Stx3 Stx4a Stx5a Stx6 Stx7 Stx8 Stxbp1 Stxbp2
Stxbp3 Stxbp4 Stxbp5l Stxbp6 Styk1 Styx Styxl1 Sub1 Sucla2 Suclg1 Suco Suds3 Sufu Sugct Sugp1 Sugp2 Sugt1 Sulf2 Sult1b1 Sumf1 Sumf2 Sumo1 Sumo2 Sumo3 Sun1
Sun2 Suox Supt16 Supt20 Supt3 Supt4a Supt5 Supt6 Supt7l Supv3l1 Surf1 Surf2 Surf4 Surf6 Susd1 Susd3 Susd4 Susd6 Suv39h1 Suv39h2 Suz12 Svbp Svil Swap70 Swi5
Swsap1 Swt1 Syde2 Syf2 Syk Sympk Syn1 Syn3 Syncrip Syne2 Syne3 Syngap1 Syngr1 Syngr2 Syngr4 Synj1 Synj2 Synj2bp Synm Synpo Synrg Syp Sypl1 Sys1 Syt11
Syt12 Syt2 Syt3 Syt6 Syt7 Syt8 Syt9 Sytl1 Syvn1 Szrd1 Szt2 Taar7b Tab1 Tab2 Tab3 Tacc1 Tacc2 Tacc3 Taco1 Tada1 Tada2a Tada2b Tada3 Taf1 Taf10
Taf11 Taf12 Taf13 Taf15 Taf1a Taf1b Taf1c Taf1d Taf3 Taf4 Taf4b Taf5 Taf5l Taf6 Taf6l Taf7 Taf8 Taf9 Taf9b Tafa5 Tagap Tagln2 Tal1 Tal2 Taldo1
Tamalin Tamm41 Tanc1 Tanc2 Tango2 Tango6 Tank Taok1 Taok2 Taok3 Tap1 Tap2 Tapbp Tapbpl Tapt1 Tarbp1 Tarbp2 Tardbp Tarm1 Tars1 Tars2 Tars3 Tas1r1 Tasl2 Tasor
Tasor2 Tasp1 Tatdn1 Tatdn2 Tatdn3 Tax1bp1 Tax1bp3 Taz Tbc1d1 Tbc1d10a Tbc1d10b Tbc1d10c Tbc1d12 Tbc1d13 Tbc1d14 Tbc1d15 Tbc1d16 Tbc1d17 Tbc1d19 Tbc1d2 Tbc1d20 Tbc1d22a Tbc1d22b Tbc1d23 Tbc1d24
Tbc1d25 Tbc1d31 Tbc1d32 Tbc1d4 Tbc1d5 Tbc1d7 Tbc1d8 Tbc1d8b Tbc1d9 Tbc1d9b Tbca Tbcb Tbcc Tbccd1 Tbcd Tbce Tbcel Tbck Tbk1 Tbkbp1 Tbl1x Tbl1xr1 Tbl2 Tbl3 Tbp
Tbpl1 Tbrg1 Tbrg4 Tbx19 Tbx2 Tbx21 Tbx3 Tbx6 Tbxa2r Tbxas1 Tcaf1 Tcaim Tcam1 Tcea1 Tcea2 Tcea3 Tceal9 Tceanc Tceanc2 Tcerg1 Tcerg1l Tcf12 Tcf19 Tcf25 Tcf3
Tcf4 Tcf7l2 Tchp Tcim Tcirg1 Tcl1 Tcn2 Tcof1 Tcp1 Tcp11l1 Tcp11l2 Tcta Tcte2 Tctn1 Tctn3 Tdg Tdh Tdp1 Tdp2 Tdrd3 Tdrd7 Tdrd9 Tdrkh Tec Tecpr1
Tecpr2 Tecr Tedc1 Tedc2 Tef Tefm Tek Tekt1 Telo2 Ten1 Tenm2 Tenm4 Tent2 Tent4a Tent4b Tent5a Tent5b Tent5c Tent5d Tep1 Tepsin Terb1 Terf1 Terf2 Terf2ip
Tert Tes Tesc Tesk2 Tesmin Tespa1 Tet1 Tet2 Tet3 Tex10 Tex14 Tex15 Tex2 Tex22 Tex261 Tex264 Tex30 Tex9 Tfam Tfap2c Tfap4 Tfb1m Tfb2m Tfcp2 Tfdp1
Tfdp2 Tfe3 Tfeb Tfec Tff2 Tfg Tfip11 Tfpi Tfpt Tfrc Tg Tgds Tgfa Tgfb1 Tgfb2 Tgfb3 Tgfbr1 Tgfbr2 Tgfbrap1 Tgif1 Tgif2 Tgoln1 Tgs1 Tgtp1 Tgtp2
Tha1 Thada Thap1 Thap11 Thap12 Thap2 Thap3 Thap4 Thap7 Thbd Thbs1 Thbs3 Them4 Them5 Them6 Themis Themis2 Thg1l Thnsl1 Thoc1 Thoc2 Thoc2l Thoc3 Thoc6 Thop1
Thra Thrap3 Thrb Thsd1 Thsd4 Thsd7a Thtpa Thumpd1 Thumpd2 Thumpd3 Thy1 Thyn1 Tia1 Tial1 Tiam1 Tiam2 Ticam1 Ticrr Tifa Tifab Tigar Tigd2 Tigd3 Tigd5 Tigit
Timcc Timd2 Timeless Timm10 Timm10b Timm13 Timm17a Timm17b Timm21 Timm22 Timm23 Timm29 Timm44 Timm50 Timm8a2 Timm8b Timm9 Timmdc1 Timp2 Timp3 Timp4 Tinagl1 Tinf2 Tiparp Tipin
Tiprl Tirap Tjap1 Tjp1 Tjp2 Tk1 Tk2 Tkfc Tkt Tktl1 Tlcd1 Tlcd2 Tlcd3a Tlcd4 Tle1 Tle3 Tle4 Tle5 Tle6 Tlk2 Tll2 Tln1 Tlnrd1 Tlr1 Tlr13
Tlr2 Tlr4 Tlr6 Tlr9 Tlx2 Tm2d1 Tm2d2 Tm2d3 Tm6sf1 Tm7sf2 Tm7sf3 Tm9sf1 Tm9sf2 Tm9sf3 Tm9sf4 Tma16 Tma7 Tmbim1 Tmbim4 Tmbim6 Tmc6 Tmc7 Tmc8 Tmcc1 Tmcc2
Tmcc3 Tmco1 Tmco4 Tmco6 Tmed1 Tmed10 Tmed2 Tmed3 Tmed4 Tmed5 Tmed6 Tmed7 Tmed8 Tmed9 Tmeff2 Tmem100 Tmem101 Tmem106a Tmem106b Tmem106c Tmem107 Tmem108 Tmem109 Tmem11 Tmem115
Tmem116 Tmem119 Tmem120a Tmem120b Tmem123 Tmem126a Tmem126b Tmem127 Tmem128 Tmem129 Tmem131 Tmem131l Tmem132a Tmem135 Tmem138 Tmem140 Tmem141 Tmem143 Tmem144 Tmem147 Tmem14a Tmem14c Tmem150a Tmem151a Tmem154
Tmem156 Tmem158 Tmem160 Tmem161a Tmem161b Tmem163 Tmem164 Tmem165 Tmem167 Tmem167b Tmem168 Tmem169 Tmem170 Tmem170b Tmem175 Tmem177 Tmem179b Tmem18 Tmem183a Tmem184b Tmem184c Tmem185b Tmem186 Tmem19 Tmem191
Tmem192 Tmem198 Tmem198b Tmem201 Tmem203 Tmem205 Tmem208 Tmem209 Tmem214 Tmem216 Tmem217 Tmem218 Tmem219 Tmem220 Tmem221 Tmem222 Tmem223 Tmem229a Tmem229b Tmem230 Tmem231 Tmem234 Tmem237 Tmem238 Tmem238l
Tmem240 Tmem242 Tmem243 Tmem245 Tmem248 Tmem25 Tmem255a Tmem256 Tmem258 Tmem259 Tmem26 Tmem260 Tmem263 Tmem267 Tmem268 Tmem271rt Tmem33 Tmem35b Tmem38a Tmem39a Tmem39b Tmem40 Tmem41a Tmem41b Tmem42
Tmem43 Tmem50a Tmem50b Tmem53 Tmem59 Tmem60 Tmem63a Tmem63b Tmem64 Tmem65 Tmem67 Tmem68 Tmem69 Tmem70 Tmem71 Tmem79 Tmem80 Tmem86a Tmem86b Tmem87a Tmem87b Tmem8b Tmem9 Tmem94 Tmem95
Tmem97 Tmem9b Tmf1 Tmie Tmod1 Tmod3 Tmpo Tmppe Tmprss12 Tmprss3 Tmprss5 Tmsb10 Tmsb4x Tmt1a Tmtc1 Tmtc2 Tmtc3 Tmtc4 Tmub1 Tmub2 Tmx1 Tmx2 Tmx3 Tmx4 Tnf
Tnfaip1 Tnfaip2 Tnfaip3 Tnfaip6 Tnfaip8 Tnfaip8l1 Tnfaip8l2 Tnfrsf10b Tnfrsf12a Tnfrsf13b Tnfrsf13c Tnfrsf14 Tnfrsf18 Tnfrsf19 Tnfrsf1a Tnfrsf21 Tnfrsf22 Tnfrsf23 Tnfrsf25 Tnfrsf26 Tnfrsf4 Tnfrsf8 Tnfrsf9 Tnfsf10 Tnfsf12
Tnfsf13 Tnfsf13b Tnfsf14 Tnfsf4 Tnfsf8 Tnfsf9 Tnfsfm13 Tnik Tnip1 Tnip2 Tnip3 Tnk2 Tnks Tnks2 Tnni2 Tnni3 Tnpo1 Tnpo2 Tnpo3 Tnrc18 Tnrc6a Tnrc6b Tnrc6c Tns1 Tns3
Tob1 Tob2 Toe1 Togaram1 Togaram2 Tollip Tom1 Tom1l1 Tom1l2 Tomm20 Tomm22 Tomm34 Tomm40 Tomm40l Tomm5 Tomm6 Tomm7 Tomm70a Tomt Top1 Top1mt Top2a Top2b Top3a Top3b
Top6bl Topbp1 Topors Tor1a Tor1aip1 Tor1aip2 Tor1b Tor2a Tor3a Tor4a Tox Tox2 Tox4 Tp63 Tpbg Tpbgl Tpcn1 Tpcn2 Tpd52 Tpd52l1 Tpd52l2 Tpgs1 Tpgs2 Tpi1 Tpk1
Tpm1 Tpm2 Tpm3 Tpm4 Tpmt Tpp1 Tpp2 Tppp Tppp3 Tpr Tpra1 Tprg1l Tprkb Tprn Tpst1 Tpst2 Tpt1 Tpx2 Tra2a Tra2b Tradd Traf1 Traf2 Traf3 Traf3ip2
Traf3ip3 Traf4 Traf5 Traf6 Traf7 Trafd1 Traip Traj21 Traj28 Traj29 Traj7 Trak2 Tram1 Tram2 Trap1 Trappc1 Trappc10 Trappc11 Trappc12 Trappc13 Trappc14 Trappc2 Trappc2b Trappc2l Trappc3
Trappc3l Trappc4 Trappc5 Trappc6a Trappc6b Trappc8 Trappc9 Trat1 Trbv1 Trbv12-1 Trbv2 Trbv3 Trbv31 Trdmt1 Trdv4 Trem1 Trem2 Trem3 Treml2 Treml4 Treml6 Trex1 Trf Trgv6 Triap1
Trib1 Trib2 Trib3 Tril Trim11 Trim12a Trim12c Trim13 Trim14 Trim16 Trim17 Trim2 Trim21 Trim23 Trim24 Trim25 Trim26 Trim27 Trim28 Trim3 Trim30a Trim30b Trim30d Trim32 Trim34a
Trim34b Trim35 Trim36 Trim37 Trim39 Trim41 Trim44 Trim45 Trim46 Trim47 Trim56 Trim59 Trim6 Trim60 Trim62 Trim63 Trim65 Trim67 Trim68 Trim7 Trim71 Trim8 Trio Triobp Trip10
Trip11 Trip12 Trip13 Trip4 Trip6 Trir Trit1 Trmo Trmt1 Trmt10a Trmt10b Trmt10c Trmt11 Trmt112 Trmt13 Trmt1l Trmt2a Trmt2b Trmt44 Trmt5 Trmt6 Trmt61a Trmu Trnau1ap Trnp1
Trnt1 Troap Trp53 Trp53bp1 Trp53bp2 Trp53i11 Trp53i13 Trp53inp1 Trp53inp2 Trp53rka Trp53rkb Trp73 Trpc4ap Trpm1 Trpm2 Trpm3 Trpm4 Trpm7 Trpm8 Trps1 Trpt1 Trpv2 Trrap Trub1 Trub2
Tsacc Tsc1 Tsc2 Tsc22d1 Tsc22d2 Tsc22d3 Tsc22d4 Tsen15 Tsen2 Tsen34 Tsen54 Tsfm Tsg101 Tsga10 Tsga13 Tshr Tshz1 Tshz2 Tsku Tsn Tsnax Tsnaxip1 Tspan13 Tspan14 Tspan15
Tspan17 Tspan18 Tspan2 Tspan3 Tspan31 Tspan32 Tspan33 Tspan4 Tspan5 Tspan8 Tspan9 Tspear Tspo Tspoap1 Tspyl1 Tspyl2 Tspyl4 Tsr1 Tsr2 Tsr3 Tssc4 Tssk6 Tst Tstd1 Tstd2
Tstd3 Ttbk2 Ttc1 Ttc13 Ttc14 Ttc16 Ttc17 Ttc19 Ttc21a Ttc21b Ttc22 Ttc23 Ttc24 Ttc27 Ttc28 Ttc3 Ttc32 Ttc33 Ttc34 Ttc38 Ttc39a Ttc39b Ttc39c Ttc39d Ttc4
Ttc41 Ttc5 Ttc7 Ttc7b Ttc8 Ttc9 Ttc9c Ttf1 Ttf2 Tti1 Tti2 Ttk Ttl Ttll1 Ttll10 Ttll11 Ttll12 Ttll13 Ttll3 Ttll4 Ttll5 Ttll8 Ttll9 Ttpal Ttyh2
Ttyh3 Tub Tuba1a Tuba1b Tuba1c Tuba4a Tuba8 Tubb2a Tubb2b Tubb3 Tubb4b Tubb5 Tubb6 Tubd1 Tube1 Tubg1 Tubg2 Tubgcp2 Tubgcp3 Tubgcp4 Tubgcp5 Tubgcp6 Tufm Tulp2 Tulp3
Tulp4 Tunar Tusc1 Tusc2 Tusc3 Tut1 Tut4 Tut7 Tvp23b Twf1 Twf2 Twnk Twsg1 Txk Txlna Txlnb Txlng Txn1 Txn2 Txndc11 Txndc12 Txndc15 Txndc16 Txndc17 Txndc5
Txndc9 Txnip Txnl1 Txnl4a Txnl4b Txnrd1 Txnrd2 Txnrd3 Tyms Tyr Tyro3 Tyrobp Tyrp1 Tysnd1 Tyw1 Tyw2 Tyw3 Tyw5 Tzmp1 U2af1 U2af1l4 U2af2 U2surp Uaca Uap1
Uap1l1 Uba1 Uba2 Uba3 Uba5 Uba52 Uba6 Uba7 Ubac1 Ubac2 Ubald1 Ubald2 Ubap1 Ubap2 Ubap2l Ubash3a Ubash3b Ubb Ubc Ube2a Ube2b Ube2c Ube2d1 Ube2d2a Ube2d3
Ube2e1 Ube2e2 Ube2e3 Ube2f Ube2g1 Ube2g2 Ube2h Ube2i Ube2j1 Ube2j2 Ube2k Ube2l3 Ube2m Ube2n Ube2q1 Ube2q2 Ube2ql1 Ube2r2 Ube2s Ube2t Ube2v1 Ube2v2 Ube2w Ube2z Ube3a
Ube3b Ube3c Ube3d Ube4a Ube4b Ubfd1 Ubiad1 Ubl3 Ubl4a Ubl5 Ubl7 Ublcp1 Ubn1 Ubn2 Ubox5 Ubp1 Ubqln1 Ubqln2 Ubqln4 Ubr1 Ubr2 Ubr3 Ubr4 Ubr5 Ubr7
Ubtd1 Ubtd2 Ubxn1 Ubxn11 Ubxn2a Ubxn2b Ubxn4 Ubxn6 Ubxn7 Ubxn8 Uchl1 Uchl3 Uchl5 Uck1 Uck2 Uckl1 Ucp2 Uevld Ufd1 Ufl1 Ufm1 Ufsp1 Ufsp2 Ugcg Ugdh
Uggt1 Uggt2 Ugp2 Ugt1a6a Ugt1a6b Uhmk1 Uhrf1 Uhrf2 Uimc1 Ulbp1 Ulk1 Ulk2 Ulk3 Ulk4 Umad1 Umps Unc119 Unc119b Unc13a Unc13b Unc13d Unc45a Unc45b Unc50 Unc5b
Unc93b1 Ung Unk Upb1 Upf1 Upf2 Upf3a Upf3b Upk1b Upk3bl Upp1 Upp2 Uprt Uqcc1 Uqcc2 Uqcc3 Uqcc4 Uqcc5 Uqcc6 Uqcr10 Uqcr11 Uqcrb Uqcrc1 Uqcrc2 Uqcrfs1
Uqcrh Uqcrq Urah Urb1 Urb2 Urgcp Uri1 Urm1 Urod Uros Usb1 Use1 Usf1 Usf2 Usf3 Ushbp1 Uso1 Usp1 Usp10 Usp12 Usp13 Usp14 Usp15 Usp16 Usp18
Usp19 Usp2 Usp20 Usp21 Usp22 Usp24 Usp25 Usp27x Usp28 Usp3 Usp30 Usp31 Usp32 Usp33 Usp34 Usp35 Usp36 Usp37 Usp38 Usp39 Usp4 Usp40 Usp42 Usp43 Usp45
Usp46 Usp47 Usp48 Usp49 Usp5 Usp53 Usp6nl Usp8 Usp9x Uspl1 Ust Utf1 Utp11 Utp14a Utp14b Utp15 Utp18 Utp20 Utp23 Utp25 Utp3 Utp4 Utp6 Uty Uvrag
Uvssa Uxs1 Uxt Vac14 Vamp1 Vamp2 Vamp3 Vamp4 Vamp5 Vamp8 Vangl1 Vangl2 Vapa Vapb Vars1 Vars2 Vash1 Vash2 Vasn Vasp Vat1 Vav1 Vav2 Vav3 Vbp1
Vcam1 Vcan Vcf1 Vcf2 Vcl Vcp Vcpip1 Vcpkmt Vdac1 Vdac2 Vdac3 Vegfa Vegfb Vegfc Vegfd Vezf1 Vezt Vgf Vgll4 Vhl Vill Vim Vipas39 Vipr1 Virma
Vkorc1 Vkorc1l1 Vldlr Vma12 Vma21 Vma22 Vmac Vmn1r4 Vmn1r88 Vmp1 Vopp1 Vpreb1a Vpreb3 Vps11 Vps13a Vps13b Vps13c Vps13d Vps16 Vps18 Vps25 Vps26a Vps26b Vps26c Vps28
Vps29 Vps33a Vps33b Vps35 Vps35l Vps36 Vps37a Vps37b Vps37c Vps37d Vps39 Vps41 Vps45 Vps4a Vps4b Vps50 Vps51 Vps52 Vps53 Vps54 Vps72 Vps8 Vps9d1 Vrk1 Vrk2
Vrk3 Vsig10 Vsir Vta1 Vti1a Vti1b Vwa1 Vwa3b Vwa5a Vwa7 Vwa8 Vwf Wac Wapl Wars1 Wars2 Was Wasf1 Wasf2 Washc1 Washc2 Washc3 Washc4 Washc5 Wasl
Wbp1 Wbp11 Wbp1l Wbp2 Wbp2nl Wbp4 Wdcp Wdfy1 Wdfy2 Wdfy3 Wdfy4 Wdhd1 Wdpcp Wdr1 Wdr11 Wdr12 Wdr13 Wdr18 Wdr19 Wdr24 Wdr25 Wdr26 Wdr3 Wdr31 Wdr33
Wdr35 Wdr36 Wdr37 Wdr38 Wdr4 Wdr41 Wdr43 Wdr44 Wdr45 Wdr45b Wdr46 Wdr47 Wdr48 Wdr5 Wdr53 Wdr54 Wdr55 Wdr59 Wdr5b Wdr6 Wdr62 Wdr7 Wdr70 Wdr73 Wdr74
Wdr75 Wdr76 Wdr77 Wdr81 Wdr82 Wdr83 Wdr83os Wdr89 Wdr90 Wdr91 Wdr93 Wdsub1 Wdtc1 Wee1 Wfdc17 Wfdc18 Wfdc21 Wfdc3 Wfikkn1 Wfikkn2 Wfs1 Whamm Whr1 Whrn Wif1
Wipf1 Wipf2 Wipi1 Wipi2 Wiz Wls Wnk1 Wnk4 Wnt10a Wnt11 Wnt3 Wnt5b Wnt6 Wnt7b Wrap53 Wrap73 Wrn Wrnip1 Wsb1 Wsb2 Wscd1 Wscd2 Wtap Wwc2 Wwox
Wwp1 Wwp2 Wwtr1 Xab2 Xaf1 Xbp1 Xiap Xirp1 Xk Xkr5 Xkr6 Xkr8 Xndc1 Xntrpc Xpa Xpc Xpnpep1 Xpnpep2 Xpnpep3 Xpo1 Xpo4 Xpo5 Xpo6 Xpo7 Xpot
Xpr1 Xrcc1 Xrcc2 Xrcc3 Xrcc4 Xrcc5 Xrcc6 Xrn1 Xrn2 Xrra1 Xtbd1 Xxylt1 Xylt1 Xylt2 Yae1d1 Yaf2 Yap1 Yars1 Yars2 Ybey Ybx1 Ybx2 Ydjc Yeats2 Yeats4
Yes1 Yif1a Yif1b Yipf1 Yipf2 Yipf3 Yipf4 Yipf5 Yipf6 Yjefn3 Yju2 Yju2b Ykt6 Ylpm1 Yme1l1 Ypel1 Ypel2 Ypel3 Ypel5 Yrdc Ythdc1 Ythdf1 Ythdf2 Ythdf3 Ywhab
Ywhae Ywhag Ywhah Ywhaq Ywhaz Yy1 Yy2 Zap70 Zbed3 Zbed4 Zbed6 Zbp1 Zbtb1 Zbtb10 Zbtb11 Zbtb12 Zbtb14 Zbtb17 Zbtb18 Zbtb2 Zbtb20 Zbtb21 Zbtb22 Zbtb24 Zbtb25
Zbtb26 Zbtb3 Zbtb33 Zbtb34 Zbtb35 Zbtb37 Zbtb38 Zbtb4 Zbtb40 Zbtb41 Zbtb42 Zbtb43 Zbtb44 Zbtb45 Zbtb46 Zbtb47 Zbtb48 Zbtb49 Zbtb5 Zbtb6 Zbtb7a Zbtb7b Zbtb7c Zbtb8os Zbtb9
Zc2hc1a Zc2hc1c Zc3h10 Zc3h11a Zc3h12a Zc3h12c Zc3h12d Zc3h13 Zc3h14 Zc3h15 Zc3h18 Zc3h3 Zc3h4 Zc3h6 Zc3h7a Zc3h8 Zc3hav1 Zc3hav1l Zc3hc1 Zc4h2 Zcchc10 Zcchc14 Zcchc17 Zcchc18 Zcchc2
Zcchc24 Zcchc3 Zcchc4 Zcchc7 Zcchc8 Zcchc9 Zcrb1 Zcwpw1 Zdhhc12 Zdhhc13 Zdhhc14 Zdhhc16 Zdhhc17 Zdhhc18 Zdhhc2 Zdhhc20 Zdhhc21 Zdhhc24 Zdhhc3 Zdhhc4 Zdhhc5 Zdhhc6 Zdhhc7 Zdhhc8 Zdhhc9
Zeb1 Zeb2 Zer1 Zfand1 Zfand2a Zfand2b Zfand3 Zfand4 Zfand5 Zfand6 Zfas1 Zfat Zfc3h1 Zfhx2 Zfp1 Zfp1006 Zfp1007 Zfp1008 Zfp101 Zfp106 Zfp11 Zfp110 Zfp111 Zfp112 Zfp113
Zfp119a Zfp119b Zfp12 Zfp120 Zfp128 Zfp13 Zfp141 Zfp142 Zfp143 Zfp146 Zfp148 Zfp157 Zfp160 Zfp169 Zfp174 Zfp180 Zfp182 Zfp184 Zfp189 Zfp2 Zfp202 Zfp207 Zfp212 Zfp213 Zfp217
Zfp219 Zfp229 Zfp235 Zfp236 Zfp239 Zfp24 Zfp248 Zfp251 Zfp26 Zfp260 Zfp263 Zfp266 Zfp267 Zfp268 Zfp27 Zfp273 Zfp275 Zfp276 Zfp277 Zfp28 Zfp280b Zfp280c Zfp280d Zfp281 Zfp282
Zfp287 Zfp292 Zfp30 Zfp300 Zfp316 Zfp318 Zfp319 Zfp322a Zfp324 Zfp326 Zfp329 Zfp334 Zfp335 Zfp341 Zfp346 Zfp35 Zfp354a Zfp354c Zfp36 Zfp365 Zfp367 Zfp369 Zfp36l1 Zfp36l2 Zfp37
Zfp382 Zfp383 Zfp384 Zfp385a Zfp386 Zfp39 Zfp395 Zfp397 Zfp398 Zfp40 Zfp407 Zfp408 Zfp41 Zfp410 Zfp414 Zfp418 Zfp420 Zfp422 Zfp426 Zfp428 Zfp429 Zfp438 Zfp442 Zfp444 Zfp446
Zfp451 Zfp455 Zfp456 Zfp457 Zfp458 Zfp459 Zfp46 Zfp462 Zfp467 Zfp472 Zfp473 Zfp493 Zfp507 Zfp51 Zfp511 Zfp512 Zfp512b Zfp513 Zfp516 Zfp518a Zfp518b Zfp521 Zfp523 Zfp524 Zfp526
Zfp532 Zfp536 Zfp54 Zfp551 Zfp553 Zfp558 Zfp560 Zfp563 Zfp566 Zfp568 Zfp57 Zfp574 Zfp579 Zfp58 Zfp580 Zfp583 Zfp592 Zfp593 Zfp595 Zfp597 Zfp598 Zfp599 Zfp60 Zfp605 Zfp606
Zfp607b Zfp608 Zfp609 Zfp61 Zfp612 Zfp617 Zfp619 Zfp62 Zfp622 Zfp623 Zfp628 Zfp629 Zfp637 Zfp638 Zfp639 Zfp64 Zfp644 Zfp646 Zfp65 Zfp652 Zfp653 Zfp654 Zfp655 Zfp658 Zfp661
Zfp664 Zfp667 Zfp668 Zfp672 Zfp677 Zfp68 Zfp687 Zfp688 Zfp689 Zfp69 Zfp691 Zfp692 Zfp696 Zfp7 Zfp703 Zfp704 Zfp706 Zfp707 Zfp708 Zfp709 Zfp710 Zfp712 Zfp715 Zfp719 Zfp729a
Zfp729b Zfp738 Zfp74 Zfp740 Zfp746 Zfp747 Zfp747l1 Zfp748 Zfp750 Zfp758 Zfp759 Zfp760 Zfp763 Zfp764 Zfp764l1 Zfp768 Zfp770 Zfp771 Zfp777 Zfp784 Zfp786 Zfp787 Zfp788 Zfp790 Zfp800
Zfp808 Zfp809 Zfp81 Zfp810 Zfp82 Zfp821 Zfp825 Zfp827 Zfp830 Zfp839 Zfp84 Zfp846 Zfp85 Zfp850 Zfp865 Zfp866 Zfp867 Zfp868 Zfp87 Zfp871 Zfp874a Zfp874b Zfp879 Zfp882 Zfp9
Zfp90 Zfp91 Zfp93 Zfp932 Zfp933 Zfp935 Zfp938 Zfp94 Zfp942 Zfp944 Zfp946 Zfp948 Zfp949 Zfp950 Zfp952 Zfp953 Zfp954 Zfp956 Zfp958 Zfp959 Zfp961 Zfp963 Zfp974 Zfp981 Zfp984
Zfp994 Zfp995 Zfpl1 Zfpm1 Zfr Zfr2 Zfx Zfyve1 Zfyve16 Zfyve19 Zfyve21 Zfyve26 Zfyve27 Zfyve28 Zgpat Zgrf1 Zhx1 Zhx2 Zhx3 Zim1 Zkscan1 Zkscan14 Zkscan16 Zkscan17 Zkscan3
Zkscan5 Zkscan6 Zkscan8 Zmat1 Zmat2 Zmat3 Zmat5 Zmiz1 Zmiz2 Zmpste24 Zmym1 Zmym2 Zmym3 Zmym4 Zmym5 Zmym6 Zmynd10 Zmynd12 Zmynd15 Zmynd19 Zmynd8 Znfx1 Zng1 Znhit1 Znhit2
Znhit3 Znhit6 Znrd2 Znrf1 Znrf2 Znrf3 Znrf4 Zpbp Zpbp2 Zpr1 Zranb1 Zranb2 Zranb3 Zrsr2 Zrsr2-ps1 Zscan10 Zscan12 Zscan2 Zscan20 Zscan21 Zscan22 Zscan25 Zscan26 Zscan29 Zswim1
Zswim3 Zswim4 Zswim5 Zswim6 Zswim7 Zswim8 Zswim9 Zup1 Zw10 Zwilch Zwint Zxdc Zyx Zzef1 Zzz3

Transcription factor: Tp53 (transformation related protein 53)
